GO term: NAD+ kinase activity
Species: Aspergillus nidulans FGSC A4
Database: Gene Ontology annotations
Description: Catalysis of the reaction: ATP + NAD+ = ADP + H+ + NADP+.
Identifier: GO:0003951
Synonyms: NAD kinase activity
Parent terms: is a kinase activity; is a phosphotransferase activity, alcohol group as acceptor
Aspect: molecular function
Evidence codes: IBA biological aspect of ancestor; IEA electronic annotation

Genes annotated directly (2):
- ANIA_06824 (putative NAD+ kinase): enables, IBA
- ANIA_07666 (putative NAD+ kinase Utr1): enables, IBA; IEA
